GO term: positive regulation of endothelin production
Species: Sus scrofa
Database: Gene Ontology annotations
Description: Any process that activates or increases the frequency, rate or extent of endothelin production.
Identifier: GO:1904472
Synonyms: up regulation of endothelin secretion; up-regulation of endothelin secretion; upregulation of endothelin secretion
Parent terms: is a positive regulation of cytokine production; is a regulation of endothelin production
Regulates: positively regulates endothelin production
Aspect: biological process
Evidence codes: IEA electronic annotation

Genes annotated directly (1):
- AGER (advanced glycosylation end-product specific receptor): involved in, IEA
